Organism: Homo sapiens
Source: Harmonizome dataset HPO Gene-Disease Associations
Set type: phenotype
Association: gene-phenotype associations by mapping disease genes to disease phenotypes
Measurement: association by data aggregation

Genes (20):
ALG1, ALG11, ALG13, ALG3, ALG6, ATP6V0A2, COG1, COG5, COG6, DDOST, DOLK, DPAGT1, DPM1, DPM3, MGAT2, MPI, PGM1, PMM2, RFT1, SRD5A3

Gene set: abnormal glycosylation
An anomaly of a glycosylation process, i.e., a process involved in the covalent attachment of a glycosyl residue to a substrate molecule. (Human Phenotype Ontology, HP_0012345)
Link: http://compbio.charite.de/hpoweb/showterm?id=HP:0012345
